Relations of Homo sapiens ENPP5 in MSigDB transcription factor motif sets, through Pathway Commons

ENPP5 has its expression controlled by LEF1; MYOD1; TCF3; TCF4.